Organism: Homo sapiens
Source: Harmonizome dataset CCLE Cell Line Gene CNV Profiles
Set type: cell line
Association: gene-cell line associations by copy number variation of gene across cell lines
Measurement: copy number variation by microarray

High copy number (829):
ST8SIA6, PRLR, FAM169A, CRH, LINC00967, LINC00251, MTFR1, ARMC1, LINC01289, BHLHE22, LOC401463, MIR124-2HG, MIR124-2, PDE7A, CYP7B1, PREX2, RRS1, RRS1-DT, ADHFE1, LOC286189, MIR548H4, PRDM14, VXN, PTTG3P, SNORD87,
SNHG6, MCMDC2, COPS5, TCF24, PPP1R42, LINC01299, TRIM55, DNAJC5B, ALKAL1, MOS, RPS20, SNORD54, RAB2A, CA8, PCMTD1, CLXN, C8orf44, VCPIP1, SGK3, C8orf44-SGK3, MYBL1, C8orf34, CEBPD, SORD, SCARNA18,
MIR3977, TMEM167A, XRCC4, RGS20, ATP6V1H, TCEA1, LINC00293, NKAIN3, GGH, TTPA, HAPLN1, VCAN, CSPP1, LOC100505718, LOC100287846, PPDPFL, LOC100130298, CHD7, NPBWR1, OPRK1, UBE2V2, MCM4, ADRB3, GOT1L1, CHCHD7,
LYN, TMEM68, SBF1P1, CYP7A1, UBXN2B, SDCBP, TGS1, NSMAF, TOX, EYA1, LOC286177, LINC00588, LOC100507651, NCRUPAR, S100Z, F2R, MRPL15, LYPLA1, SOX17, F2RL2, YTHDF3, ARFGEF1, NBPF22P, GCNT4, LACTB2,
TRAM1, LOC286190, NCOA2, XKR9, ZNF623, BPNT2, PENK, LINC00968, PRKDC, NRBP2, PUF60, MIR937, SCRIB, PLAG1, SACK1H, MIR4664, IQANK1, ACOT12, RPS23, MIR4470, SDR16C5, SNAI2, RB1CC1, RP1, XKR4,
CPNE3, ASPH, LINC02878, CCDC166, MAPK15, ZNF703, RAB11FIP1, BRF2, FAM110B, EDIL3, POC5, F2RL1, POLK, ERG, MTX3, THBS4, CTHRC1, SLC25A32, FZD6, E2F5, RBIS, SLCO5A1, DCAF13, HMGCR, ANKRD31,
ZCCHC9, ANKRD34B, ZFYVE16, FAM151B, ATP6AP1L, LOC644936, CRSP8P, SERINC5, EPPK1, MIR661, PSKH2, CA13, ZNF34, ZNF251, PPP1R16A, ARHGAP39, LRRC24, LRRC14, RECQL4, C8orf82, SLC33A2, GPT, CA3, CA2, RMDN1,
WWP1, ZNF707, CNGB3, ADGRA2, LOC728024, PLPBP, ERLIN2, MSC, HSF1, SCX, BOP1, DGAT1, SCRT1, CATSPERQ, ATG10, SLC52A2, FBXL6, SLC39A4, VPS28, CPSF1, MIR939, MIR1234, ADCK5, BAALC-AS1, MIR3151,
BAALC-AS2, TRPA1, ATP6V1C1, LOC392232, SULF1, RASGRF2, MTRNR2L2, DHFR, ST18, EXOSC4, CYC1, WDR97, SHARPIN, MAF1, SPATC1, GRINA, PARP10, GPAA1, OPLAH, PLEC, CERT1, TONSL, CA1, FOXH1, KIFC2,
ZNF517, RPL8, COMMD5, ZNF7, ZNF250, C8orf33, ZNF16, ATP6V0D2, LOC100132891, SLC7A13, CLVS1, PYCR3, TIGD5, PI15, MSH3, CRISPLD1, GSDMD, ZC3H3, BAALC, MAFA, RHPN1, RHPN1-AS1, TERF1, IL7, ZC2HC1A,
PKIA, SBSPON, AZIN1, MIR548A3, DCAF4L2, UBE2W, LY96, ELOC, TMEM70, STAU2-AS1, RPL7, RDH10, DCSTAMP, LRP12, LOC100500773, GDF6, NAPRT, MROH6, MROH1, HGH1, EEF1D, PEX2, ZFHX4-AS1, ZFHX4, MIR5680,
RSPO2, ZFTRAF1, HEY1, HNF4G, PLEKHF2, MMP16, SSBP2, TMED10P1, ZNF252P-AS1, GEM, ZNF252P, CDH17, IQGAP2, KCNU1, LINC02906, CIBAR1, RBM12B-AS1, RBM12B, TMEM67, MIR378D2, PDP1, CIBAR1-DT, TRIQK, KLF10, CNBD1,
RRM2B, GFUS, JPH1, GDAP1, FLJ39080, MIR5681B, MIR5681A, MIR2052, LOC100130301, SPIDR, TSPYL5, STAU2, SNTG1, THAP1, ENY2, NUDCD1, DPYS, MIR4469, RNF170, SPZ1, CHRNA6, INTS8, LINC01298, SNX16, NDUFAF6,
STMN2, IMPA1, ZFAND1, SLC10A5, CHMP4C, FSBP, TP53INP1, RAD54B, CCNE2, MIR3150A, MIR3150B, MTDH, EIF3E, SIRT3, FLJ46284, ESRP1, UBR5, ZNF696, GLI4, ZFP41, TCIM, TOP1MT, MIR875, MIR599, COX6C,
RGS22, ODF1, TRHR, HOOK3, RNF19A, BAG4, CKMT2, RIMS2, CKMT2-AS1, SFRP1, CPQ, FABP5, PMP2, MRPS28, FABP4, FABP12, FABP9, GINS4, GOLGA7, GPAT4, SNORA72, RPL30, RIDA, ERICH5, CFAP418,
REXO1L1P, LAPTM4B, LSM1, SMIM19, MIR548AO, EMC2, PABPC1, MIR5708, SLEAR, PTDSS1, MTERF3, RIPK2, FBXO43, POLR2K, SYBU, IDO1, ANKRD46, TM2D2, HTRA4, MIR4471, PAG1, KCNS2, CHRNB3, POTEA, DPY19L4,
MIR486-1, KCNV1, IDO2, TPD52, NKX6-3, POP1, MATN2, ASH2L, STAR, YWHAZ, VDAC3, DKK4, GPIHBP1, POLB, SPAG1, ZBTB10, TMEM74, OSGIN2, ABRA, POMK, HGSNAT, PLAT, FNTA, SNX31, PLEKHA2,
SLC20A2, MIR548D1, MIR548AA1, EIF4EBP1, LY6E, LY6S-AS1, OSR2, ADAM2, NACA4P, PLPP5, STK3, ZNF706, CEP20, CALB1, LINC00534, RUNX1T1, EBAG9, DDHD2, NCALD, DECR1, LETM2, NSD3, GRHL2, ADAM9, FGF7P6,
SDC2, ANGPT1, ZFPM2, AP3M2, GSTT4, PKHD1L1, JRK, LYPD2, SLURP1, THEM6, ADGRB1, ARC, OTUD6B, MIR4661, GML, CYP11B1, LOC100288181, LY6K, PSCA, SLC26A7, CYP11B2, LY6E-DT, ZNF704, TMEM64, PTP4A3,
NIPAL2, NBN, MROH5, FAM135B, RALYL, VPS13B, IKBKB, ADAM32, MIR3912, NECAB1, PIP4P2, C8orf88, LINC01366, MIR378E, C5orf58, GABRP, NPM1, FOXI1, GPR20, LINC01300, MIR585, LCP2, PXDNL, LY6H, CHRAC1,
DENND3, LINC00051, MIR4472-1, TSNARE1, MIR2053, EFCAB9, UBTD2, SH3PXD2B, KCNMB1, TLX3, SPDL1, C11ORF48, CSKMT, UQCC3, SNORA57, UBXN1, OXR1, FGF18, CBLIF, SLC45A4, OR4D11, OR4D9, OR4D10, AGO2, KCNK9,
ZMAT4, TRAPPC9, CLEC18B, MIR218-2, KAT6A, RPL26L1, LOC100268168, ERGIC1, KCNB2, OR5A2, OR5AN1, MS4A8, SNORA74B, ATP6V0E1, CREBRF, BNIP1, NKX2-5, STC2, ANK1, OR5A1, LOC285593, LRRN4CL, OR4D6, GANAB, INTS5,
B3GAT3, ROM1, TUT1, EEF1G, MTA2, EML3, GNG3, RANBP17, MRPL16, MS4A2, OOSP2, MS4A3, TCN1, OR10V2P, MS4A10, MS4A15, SCGB1D1, SCGB2A1, INCENP, CPA6, STX3, OR10V1, CYB561A3, TMEM138, TKFC,
DDB1, TMEM216, DTX4, CPSF7, MPEG1, FAM111A, RARS1, FBLL1, PANK3, MIR103A1, MIR103B1, BSCL2, DUSP1, SLC22A6, MS4A6E, MS4A7, MS4A14, FAM111B, LINC00301, MS4A5, MS4A12, MS4A13, MIR3162, NEURL1B, FAM74A4,
MS4A1, WWC1, BOD1, MS4A6A, PGA3, EFR3A, SLC15A3, CD5, TMEM109, CD6, VPS37C, PRPF19, TMEM132A, ZP1, PTGDR2, CCDC86, ZFAT-AS1, OR6Q1, SCGB1D4, SCGB1D2, COL22A1, OR5M10, KCNIP1, OC90, HHLA1,
OR5M11, SNORD22, SNORD30, SNORD28, SNORD29, SNORD31, SLC3A2, SNORD26, SNORD27, SNORD25, SNHG1, CHRM1, MS4A4A, GLYATL1, SLC22A8, OSBP, PATL1, OR9Q2, STX5, OR9I1, PGA4, BTBD18, SELENOH, FBXW11, SLC22A24,
HPYR1, OR9Q1, P2RX3, SLC43A1, NSG2, RTN4RL2, C5orf47, CPEB4, PRG2, ENPP2, OR5B17, OR5M1, OR5M8, APLNR, OR5B2, OR5B3, OR5B12, SDHAF2, OR10W1, OR5B21, MAL2, LRRC10B, MIR4488, SYT7, SAXO4,
RPLP0P2, OR1S1, OR1S2, OR10Q1, TIMM10, NXF1, GLYATL2, WDR74, UQCRB, AHNAK, GLYAT, CNTF, ZFP91, ZFP91-CNTF, VWCE, HNRNPUL2, MIR30D, MIR30B, LOC286094, CNOT12, SSRP1, CCN3, CCN4, NDRG1, SCGB1A1,
HACD3, ZFAT, PRG3, UBE2L6, SMTNL1, KCNQ3, MED19, SLC43A3, TMX2, ZDHHC5, DSCC1, OR5AR1, OR5AP2, OR9G9, OR9G1, LRRC55, LPXN, ST3GAL1, HNRNPUL2-BSCL2, TAF2, CTNND1, SERPING1, CLP1, TAF6L, TMEM179B,
TMEM223, PGA5, OR5M3, OR5M9, TTC9C, POLR2G, SCGB2A2, VIRMA, OR9G4, UTP23, AARD, DNAAF11, MIR3610, RAD21-AS1, RAD21, OR8U3, DAGLA, MYRF-AS1, ASAP1-IT1, INSYN2B, MYRF, MIR130A, YPEL4, KHDRBS3, TNFRSF11B,
RAB3IL1, SLC22A25, OR8J1, OR8K1, TMEM71, SLA, EIF3H, PHF20L1, SLC30A8, OR8U1, TMX2-CTNND1, FADS2, MIR1908, LRRCC1, OR5AK2, MED30, BEST1, FTH1, TMEM258, FEN1, MIR611, FADS1, ASAP1-IT2, MIR5194, OR4C11,
HAS2, HAS2-AS1, SAMD12-AS1, FADS3, TRPS1, TG, OR8H1, OR8K3, OR5AK4P, SLC22A10, ASAP1, LINC00536, OR5T1, SLC22A9, DOCK2, OR5T3, MTBP, LRRC69, LOC652276, LGALS12, PLAAT4, PLAAT2, ASRGL1, PLAAT5, FLJ42627,
OR4C15, RRP7BP, SAMD12, EXT1, CCDC88B, PRDX5, TRMT112, OR4A15, ADCY8, PLAAT3, CYRIB, OR8U8, LOC283922, MRPL13, MIR1237, RPS6KA4, TRIM51HP, SNTB1, LYNX1, LY6D, OR4C16, TRIM48, GPR137, KCNK4, CATSPERZ,
ESRRA, DEPTOR, OR4A16, ZFTA

Low copy number (1721):
ITGA7, SPRYD4, BLOC1S1, CTSO, NACA, B4GALNT1, AGAP2, BASP1, AVIL, PRIM1, RAB5B, RPS26, TAC3, PTGES3, DNAJC14, ESYT1, ZC3H10, CNPY2, APOF, OR6C75, OR6C74, SARNP, ATP5F1B, TSPAN31, TMEM198B,
OR2AP1, MMP19, BLOC1S1-RDH5, ORMDL2, OR9K2, EEF1AKMT3, IL23A, DGKA, ARHGEF25, IKZF4, TSFM, PMEL, KLHL7-DT, CD63, PYM1, SLC26A10P, MIR548AE2, MARCHF9, OR10A7, OR6C65, TMT1B, GLS2, RPL41, PARP8, OR6C76,
OR6C70, ERBB3, OR6C3, OR6C2, OR6C6, OR6C4, AGAP2-AS1, PA2G4, CDK2, CDK4, CCDC91, DTX3, BAZ2A, GDF11, MIP, RBMS2, METTL1, SNORD59B, SNORD59A, RDH5, OR6C68, PAN2, SUOX, STAT2, SLC36A2,
ZNF300, CCDC69, ZNF300P1, GM2A, GPX3, KRT6B, KRT6C, KRT6A, IRGM, FIGNL2, TAMALIN, KRT2, KRT1, KRT7, KRT5, ANKRD33, MYL6, ATG101, KRT74, KRT73, KRT72, MYL6B, TNIP1, ACVR1B, LINC00592,
KRT71, KRT81, KRT82, KRT86, POU4F3, CELA1, BIN2, SLC36A1, ATOX1, TAF7, PCDHB2, PCDHB4, SLC25A2, FCHSD1, HDAC3, LOC100505658, RELL2, ARAP3, IK, CDC23, KIF20A, DND1, MIR3655, PCDHGB8P, WDR55,
NDUFA2, PCDHB17P, PCDHB1, PCDHB5, CD14, TMCO6, PCDHB6, HARS1, PCDHB18P, HARS2, PCDHB19P, ZMAT2, PCDHB14, PCDHB15, VTRNA1-3, VTRNA1-1, EIF4EBP3, APBB3, SLC35A4, REEP2, SRA1, WNT8A, FAM53C, SLC4A9, ETF1,
SNORD63, HSPA9, HBEGF, IGIP, PURA, ECSCR, SNORA74A, SNHG4, MZB1, SLC23A1, PROB1, SPATA24, LARS1, NDFIP1, SPRY4, GNPDA1, RNF14, RBM27, PPP2R2B-IT1, C5orf46, SCGB3A2, SPINK14, SPINK7, SPINK6, ADRB2,
SH3TC2, TCERG1, GPR151, FBXO38, HTR4, CD74, CDX1, TCOF1, MYOZ3, RPS14, RBM22, AFAP1L1, MIR143, MIR145, ARSI, CAMK2A, IL17B, HMGXB3, TIGD6, SLC26A2, PDE6A, PPP1R2B, HAVCR1, RNF145, HAVCR2,
ZBED8, SLU7, MIR3142, PTTG1, UBLCP1, C1QTNF2, TIMD4, MIR146A, ADRA1B, GARIN3, NIPAL4, FABP6, LSM11, MED7, THG1L, CLINT1, C5orf52, SMIM3, GRM1, PCDH1, LOC729080, HMHB1, HAND1, MFAP3, SAP30L,
MIR3141, CNOT8, KIF4B, GEMIN5, MRPL22, DCTN4, PCDH12, CALCOCO1, NPFF, MIR196A2, HOXC13-AS, NFE2, HOTAIR, LOC100240734, HOXC11, HOXC10, HOXC13, HOXC12, LINC02381, ZBTB39, ACKR5, MIR3198-2, TARBP2, COPZ1, AMHR2,
PRR13, MIR148B, ITGA5, MAP3K12, ZNF385A, PCBP2, GPR84, GTSF1, HSD17B6, AAAS, MYG1, PFDN5, SP7, ESPL1, SLC61A1, RDH16, ITGB7, CSAD, ZNF740, RARG, KRT3, IGFBP6, KRT18, KRT76, FAM114A2,
LOC283335, FAM13B, MYOT, PKD2L2, NPY6RP, HNRNPA0, SP1, LOC285629, SCN8A, GABRA6, KLHL3, MIR874, KRT79, KRT78, MRPS30, CYFIP2, FNDC9, JAKMIP2, NUDCD2, CCNG1, MAT2B, HMMR, COQ10A, CS, SMARCC2,
NABP2, SLC39A5, RNF41, ATP5MC2, GABRA1, GABRG2, GABRB2, SOAT2, MIR615, HOXC5, HOXC4, LOC100240735, HOXC9, HOXC8, HOXC6, PAIP2, MATR3, SYNPO, LOC285627, SEMA3E, ARHGAP26-AS1, EGR1, TESPA1, PRELID2, GRXCR2,
OR6C1, SMUG1, PCDHB10, PCDHB9, PCDHB8, PCDHB16, PCDHB7, CDC25C, RXYLT1, WIF1, LINC02389, TBC1D30, MIR548Z, MIR548C, GNS, TBK1, XPOT, SMAGP, SPINK1, DDIT3, DCTN2, SLC4A8, LRP1, STAT6, PIP4K2C,
SHMT2, GALNT6, R3HDM2, NR4A1, MYO1A, KRT77, TIMELESS, NXPH4, NAB2, INHBC, INHBE, NEMP1, COXFA4L2, MIR26A2, PTPRO, MBD6, ARHGAP9, MARS1, STAC3, MIR1228, KRT80, LINC02874, G3BP1, SPARC, MIR5197,
PCDHB3, PCDHAC2, PCDHAC1, PCDHA12, PCDHA13, BRD8, VTRNA1-2, YIPF5, NME5, ANKHD1-EIF4EBP3, GFRA3, ANKHD1, KCTD16, STING1, DNAJC18, CYSTM1, KDM3B, SLC6A7, ARHGEF37, GRPEL2, CSNK1A1, PCYOX1L, LOC285626, IL12B, CCNJL,
TTC1, SOX30, FAXDC2, DELE1, ATF7, LOC100652999, NEUROD4, HNRNPA1, CBX5, MUCL1, GLYCAM1, DCD, LACRT, NCKAP1L, PPP1R1A, PDE1B, SDR9C7, MMAA, C4orf51, ABCE1, HHIP, HHIP-AS1, LINC01095, GYPA, SPINK9,
C1QTNF3-AMACR, LINC01465, MIRLET7I, MON2, PCDHB13, PCDHB12, PCDHB11, JAKMIP2-AS1, MYF5, MYF6, MIR617, ANKRD52, ASNS, MGC72080, DLX5, SEM1, MIR591, PDK4, PON2, DLX6, DLX6-AS1, SDHAF3, ASB4, NR3C1, ITK,
LALBA, OR8S1, ANP32D, LYLDT1, ZNF641, ASB8, PFKM, CCDC184, OR10AD1, SENP1, H1-7, COL2A1, TMEM106C, LSM6, PPP1R12A, POU4F2, OCM2, FLJ12825, MYH16, RNU6-34P, RNU6-33P, TMEM225B, ZSCAN25, TMEM130, MIR3609,
ZNF655, ARPC1B, BRI3, ZKSCAN5, ZNF394, ZBED8L, PDAP1, PTCD1, BUD31, SMURF1, PLRG1, FGG, FGA, BAIAP2L1, ATP5MF, CPSF4, ATP5MF-PTCD1, CXXC5, LRAT, RBM46, MAB21L2, DIAPH1, KICS2, OS9, PWWP2A,
ATP10B, LOC100506844, ATP23, PFDN1, STK32A, KRT4, EIF4B, OTUD4, KRT84, ANAPC10, KRT8, PRSS48, AVPR1A, SNORD73A, SMAD5-AS1, LOC389332, VTRNA2-1, SMAD5, OTOGL, CRELD2, SFRP2, RNF175, TLR2, PON3, NPTX2,
GJC3, TRIM4, OR2AE1, LOC100506136, PPP1R9A, TRRAP, ZNF3, ZKSCAN1, ZSCAN21, MIR3140, AZGP1P1, AZGP1, CYP3A5, CYP3A7, CYP3A7-CYP3A51P, MIR5692C2, CYP3A43, CYP3A4, ZNF789, TTC29, PRSS37, OR9A4, MRPS33, CLEC5A, NDUFB2,
NDUFB2-AS1, ADCK2, LRIG3, MKRN1, ANXA2P1, ARPC1A, KDM7A-DT, RASSF3, KDM7A, KPNA7, TECPR1, CLEC2L, KLRG2, FMC1, IFT56, ZC3HAV1L, TMEM213, LOC100129148, LUC7L2, FMC1-LUC7L2, ZC3HAV1, TRIM24, FGB, PON1, SVOPL,
LOC339622, NRG2, EBF1, OR2F1, OR2F2, DPY19L2, C12orf56, CTDSP2, CYP27B1, ACVRL1, GLI1, KIF5A, CARMN, PLAC8L1, NDST1, PPARGC1B, CSF1R, PDGFRB, GPC2, EPO, PVRIG, GNB2, GIGYF1, POP7, PILRA,
PILRB, TRAPPC14, GAL3ST4, CASTOR3P, STAG3, MIR4658, LAMTOR4, SPDYE3, TES, SPACDR, MEPCE, PPP1R35, TSC22D4, NYAP1, ZCWPW1, PMS2P1, TFR2, PCOLCE, MOSPD3, ACTL6B, UFSP1, SRRT, TRIP6, EPHB4, SLC12A9,
CXCL14, DCANP1, TIFAB, MACROH2A1, LINC02900, C5orf24, CAMLG, DDX46, SAR1B, XTBD1, SEC24A, MIR3661, SGCD, LINC01000, PLOD3, FIS1, ZNHIT1, MOGAT3, CLDN15, VGF, AP1S1, NAT16, SERPINE1, ACHE, MIR4653,
MUC12, TRIM56, MUC17, MIR490, OR6B1, MIR4468, TIGD4, AKR1D1, RPS3A, SH3D19, MIR4453HG, MIR4453, USP15, TGFBI, NMUR2, SH2B2, MIR4285, LOC100289561, SPDYE6, IL9, LECT2, FGF10, TAC1, LIN7A, FAM131B,
ZYX, OR6V1, SOFU1, OR6W1P, KEL, TRPV5, OR9A2, EPHB6, TAS2R40, TAS2R41, TAS2R60, TMEM139, CASP2, GSTK1, CLCN1, EPHA1, COPS6, FHIP1A, CNPY4, MBLAC1, OR2A25, OR2A2, OR2A12, OR2A5, OR2A14,
UBE2B, CDKL3, LARP1, SOX5, PRMT9, ARHGEF34P, OR2A7, SPINK5, TAS2R38, ARMC10, SAP25, LRCH4, PCOLCE-AS1, FBXO24, MOXD2P, PRSS58, UBN2, BHLHA15, NAPEPLD, RPL19P12, LOC100288748, TAS2R4, TAS2R5, TAS2R3, SSBP1,
WEE2, DENND11, WEE2-AS1, DENND2A, MND1, SLC37A3, TRIM2, LAMB1, DLD, CBLL1, SLC26A4-AS1, DUS4L, PRKAR2B, SLC25A13, KIAA1549, HBP1, ATP6V0A4, NOBOX, PODXL, TNS2, NEUROG1, PNPLA8, DNAJB9, THAP5, OR10P1,
DPYSL3, GRIA1, SMAD1, SLC25A48, CCDC71L, PITX1, CATSPER3, MIR4461, TXNDC15, PCBD2, SKP1, PIK3CG, SPINK13, CYREN, TMEM140, AKR1B1, CALD1, BPGM, AKR1B10, AKR1B15, MTPN, LUZP6, LOC100130880, CREB3L2, PPM1H,
FAM180A, STRA8, TMEM184C, GPR85, SMIM30, TMEM168, LSMEM1, MIR3666, LINC01004, LHFPL3-AS1, LHFPL3-AS2, KMT2E-AS1, LINC00941, IPO8, CAPRIN2, KMT2E, PTPRQ, IFRD1, TRPV6, TRPC7, SAP30L-AS1, EFCAB10, RINT1, ABLIM3, ORAI2,
LOC100630923, PRKRIP1, AGFG2, TAF6, CTAGE6, LRRTM2, PSMC2, SLC26A5, PMPCB, DNAJC2, KRT83, MIR4799, DDX11, FLJ40288, LRRC17, LINC02903, SH3RF2, FGFR1OP2, FLJ13224, SINHCAF, ERGIC2, FAR2, LOC93432, HCN1, PCDHGC3,
PCDHGC4, PCDHGC5, GARIN1A, KCP, LOC100130705, ATP6V1F, FHDC1, RNA5SP244, MIR183, MIR182, MIR96, SMKR1, UBE2H, IRF5, CALU, OPN1SW, CCDC136, NRF1, MYL10, AGK, BCAP29, C11orf65, KRABD3, ZNF467, ZNF786,
ZNF425, SSPOP, ZNF398, ZNF783, ZNF212, ZNF746, ZNF777, UBE2D2, GPR22, SLC16A7, GLRA1, SRGAP1, KRT75, SLC26A4, ADAM19, CES1, LOC340074, TCF7, EDNRA, PPP2CA, GOLT1B, ARHGEF5, WDR91, AGBL3, SLC35B4,
PTN, STMP1, RBM28, IMPDH1, PRRT4, MGC27345, HILPDA, SPX, EIF3IP1, TSPAN33, SMO, LOC407835, TPI1P2, TNPO3, CDHR3, KLHDC10, CPA2, SSMEM1, TMEM209, CPA1, MIR335, MEST, CEP41, MESTIT1, KLF14,
CPA5, TSGA13, COPG2, MIR29A, MIR29B1, SLC26A3, SRPK2, ATXN7L1, FBXL13, RAB19, TMEM161B-DT, VDR, RECQL, LEP, PPP1R3A, C12orf71, MED21, TM7SF3, DENND5B-AS1, ETFBKMT, ISL1, LOC642366, LOC349160, AMN1, DENND5B,
OVCH1, MIR920, STRIP2, SLC36A3, LINC00477, HIPK2, ARHGAP26, C7orf33, ZNF282, COG5, LOC155060, ORC5, ALG10B, PDIA4, C4orf46, ETFDH, PPID, SHPRH, SYPL1, AHCYL2, JADE2, FLNC, LDHB, GCC1, FSCN3,
PAX4, ARF5, LRRC4, SND1-IT1, MIR129-1, MIR593, KCNJ8, ZNF800, MIR592, SLC13A4, TMEM154, FBXL21P, PELO, SIL1, MIR4460, MINAR2, MIR4633, ISOC1, DCHS2, CPA4, ZC3HC1, PTHLH, LAMB4, CAPZA3, SLC35F4,
PLCZ1, DGKI, CCNH, SNORD138, COX7C, PIP, TAS2R39, IAPP, CHRM2, AP4M1, MIR9-2, MIR9-2HG, ARFIP1, FBXW7, C2CD5, PYROXD1, DERA, METTL2B, BMAL2, TMEM144, FOXP2, MIR3688-1, MIR3688-2, MIR548T, ZNF277,
C5orf15, TMEM131L, FNIP2, ZNF767P, KLRC4, RERGL, KLRC3, MIR3974, CMAS, MAGOHB, TAS2R50, PRH1, TAS2R13, PRR4, TAS2R10, TAS2R8, TAS2R9, TAS2R7, KLRA1P, RXFP1, PRH2, TAS2R14, STYK1, GASK1B, CNOT4,
KLRD1, GABARAPL1, KLRK1, SMCO3, H2AJ, KLRC4-KLRK1, H4C16, WBP11, ERP27, ABCC9, MIR3660, CETN3, SAMTOR, BRAF, DPY19L2P2, LOC340017, SLC27A6, KLHL42, DYNC1I1, MIR4280, ITGA2, STRAP, SLCO1A2, TMEM161B, SLCO1C1,
ST8SIA4, MIR583, LINC01554, GPR150, SPATA9, RFESD, GLRX, ERAP1, ARSK, RHOBTB3, LIX1, RIOK2, LNPEP, SKIC3, LOC100133050, RGMB, RGMB-AS1, SKP1P2, LOC100289230, EPS8, ST7, GRAMD2B, STK38L, GABRG3, NDUFS4,
FST, PCDHGA8, PCDHGA2, PCDHGA3, PCDHGA1, PCDHGA6, PCDHGA7, PCDHGA4, PCDHGA5, PCDHGB2, PCDHGB1, PCDHGB7, PCDHGB6, PCDHGB5, PCDHGB4, PCDHGA11, PCDHGA12, PCDHGB3, PCDHGA10, PCDHGA9, C5orf63, PRRC1, SNCAIP-AS3, SNCAIP, VDAC1,
MIR3936, SLC22A4, IL13, IL3, P4HA2, PDLIM4, LINC01023, LOC100505841, LOX, SRFBP1, PARP12, NAF1, ADAMTS19, MIR3936HG, FGF1, CHD1, HSPA4, ZCCHC10, SOWAHA, UQCRQ, GDF9, SHROOM1, LEAP2, IL4, CCNI2,
SEPTIN8, MIR1289-2, TPK1, CUL1, KRT85, MIR2277, NR2F1, ART4, C12orf60, ARHGDIB, GRIA2, ANXA6, CFHR4, NAMPT, POLR3G, MBLAC2, MEF2C, SND1, ADCY2, MIR5090, MIR4467, ALKBH4, LRWD1, POLR2J, TAS2R42,
SLC10A7, GUCY2C, MIR548F4, PHAX, SPMIP10, RASA1, YAP1, LINC-PINT, RAD50, IL5, GLRB, TAS2R30, PCSK1, ERAP2, FAM174A, TSLP, STARD4, EPB41L4A-AS1, SNORA13, EPB41L4A-AS2, DDX11-AS1, ALDH7A1, NREP-AS1, MIR581, PALM2AKAP2,
LRGUK, RAPGEF2, MIR548F3, ATP6V0E2, CTXN3, MARCHF3, LOC100289673, MIR93, MIR106B, MIR25, CEP120, SNX2, ACSL6, CSF2, ZNF474, FTMT, TBXAS1, TMTC1, PDGFC, FAM170A, KLRC1, TAS2R20, YBX3, AFF4, KIF3A,
ROS1, TAS2R31, LOC728743, RARRES2, REPIN1, LINC00996, SLCO1B7, ZNF775, LRRC61, ZBED10P, GIMAP8, GIMAP7, MGP, PDE6H, RERG, GIMAP4, GIMAP6, GIMAP1, GIMAP5, GIMAP1-GIMAP5, GIMAP2, TMEM176A, TMEM176B, KCNH2, ABCB8,
ASIC3, LYSMD3, TMUB1, ARRDC3-AS1, ARRDC3, NPY2R, PRB3, FBN2, PRDM6, PLBD1, PRB4, ATF7IP, GALNT10, PIK3C2G, HINT1, LYRM7, IRF1, FAM81B, TAFA2, SLCO4C1, TKTL2, TMA16, TMED7, LINC00992, TICAM2,
TMED7-TICAM2, CDO1, ATG12, ARL14EPL, CAST, SLC25A46, MGST1, LMO3, CCDC112, PGGT1B, TRIM36, SLCO1B3, NREP, GARIN1B, FEM1C, UCK2, ATP6V0E2-AS1, ZNF862, PPIC, PLEKHA8P1, NR2F1-AS1, GYS2, ACTR3C, NUP205, AOC1,
FASTK, TSPAN11, GUCY1B1, TDO2, ASIC5, LOC100506393, CTAGE15, LINC01252, MAP9, SLC12A2-DT, SLC12A2, GIN1, PPIP5K2, MACIR, CSNK1G3, ANP32CP, PAM, TBC1D16, SEMA6A, AP3S1, SLCO6A1, CHCHD3, LVRN, CNTLN, TMEM232,
CAMK4, WDR36, NELL2, LINC01559, LOC100506314, SLC22A5, MKLN1, ZNF827, MCM7, FNIP1, ZNF717, POU5F2, TAS2R46, MANSC1, LOH12CR2, CHSY3, NUDT12, LMNB1, RAPGEF6, PLEKHA5, CARINH, CTNNA1, NPY5R, NPY1R, PDE3A,
PRR16, FAT2, MIR614, GPRC5D, TSSK1B, DTWD2, YTHDC2, MEGF10, EZH2, DCP2, SNX24, HSD17B4, PPFIBP1, CUX1, EMP1, CNTNAP2, EPHA1-AS1, ATG9B, SLC4A2, CDK5, GK3, MSMO1, MIR578, FAM218A, CDC42SE2,
TCAF2, FSTL4, TRIM61, ITGA1, ARHGEF35, ANO6, DDX47, RPL13AP20, PTCHD1-AS, MAN2A1, DCLK2, ZNF608, KLHL2, LRP6, ARL15, SLCO1B1, DUSP16, FAM234B, TCAF1, AEBP2, TRIM60, APELA, KCNN2, ARHGAP10, LOC154761,
MIR613, CDKN1B, TAS2R19, SLF1, FER, GPR19, CREBL2, PVT1, TMEM192, GSG1, UTRN, EPB41L4A, STARD4-AS1, APOLD1, SPMIP2, SPOCK1, IFT22, HPF1, ADGRV1, PRR5-ARHGAP8, LRBA, CBR4, GUCY1A1, GATB, LHFPL3,
NR3C2, TLL1, ANXA10, DDX60, SH3RF1, RAB9BP1, BCL2L14, DPH1, OVCA2, MIR212, MIR132, NRCAM, CPE, OR1G1, OR1A2, CLUH, AADAT, HIC1, OR1D2, OR1A1, OR3A1, OR3A2, PRB1, EXOC4, HTR7P1,
PHLPP1, DDX60L, RELN, DMXL1, GYPE, KCNJ18, HMGB2, SAP30, SCRG1, KCNJ12, SNORD91B, SNORD91A, TSR1, SRR, CCDC144NL, MNT, FAM185A, SMCO2, HSP90AA6P, MIR1253, BCAT1, PAFAH1B1, OR1E2, OR1D4, ADAM29,
OR1E1, OR3A3, ASPA, SPATA22, SERPINF2, TBC1D28, PJA2, TRPV3, RPA1, MIR22HG, TLCD2, WDR81, MIR22, METTL16, ARB2A, P2RX5, P2RX5-TAX1BP3, EMC6, TAX1BP3, BHLHA9, TRARG1, GYPB, CDRT15L2, LRRN3, ATP2A3,
LOC100506122, DHRS7B, P2RX1, MYBBP1A, GGT6, SPNS2, NEK1, CAMKK1, MFAP3L, CCDC144CP, RTN4RL1, HASPIN, OR3A4P, SHPK, ELL2, SLC47A1, APC, FBXL17, MIR4276, CEP44, EFNA5, MYO1C, GLRA3, PITPNA-AS1, GRIN2B,
INPP5K, SCARF1, PRPF8, RILP, B9D1, RNF112, MIR1180, MFAP4, MAPK7, EVPLL, FOXO3B, ZNF286B, OR1D5, FBXO8, EPN2-IT1, EPN2-AS1, SERPINF1, CLCN3, MCTP1, HAND2, HAND2-AS1, HEBP1, SPRYD3, HPGD, ALDH3A2,
SMYD4, CRK, SLC43A2, UNC5D, TRIM16L, SACK1G, KRT17P5, SGSM2, AKAP10, NCBP3, EMB, LINC02693, NATD1, SLC47A2, KRT16P3, PIMREG, SPATA4, ASB5, CTNS, AIPL1, VMO1, PSMB6, PLD2, C17orf107, GLTPD2,
MINK1, CHRNE, TM4SF5, ENO3, INCA1, CAMTA2, GP1BA, PFN1, RNF167, SLC25A11, SPAG7, SLC52A1, FBXW10, TVP23B, KIF1C, MRM3, REEP5, COMMD10, GALNT7, ZNF594, USP6, LMTK2, ZNF232, SMG6, MTRNR2L6,
TMEM11, YWHAE, MIEF2, SMCR8, LLGL1, FLII, ALKBH5, SPCS3, RPAIN, C1QBP, MIS12, DERL2, LOC728392, RABEP1, ZMYND15, MED11, CXCL16, ARRB2, PRPSAP2, DBIL5P, GEMIN4, TLCD3A, EPN2, PLD6, GLOD4,
COPS3, ALOX15P1, C17orf100, MIR4520-1, MIR4520-2, DOCK4, SLC13A5, CYB5D2, LIAT1, ULK2, SMTNL2, SHMT1, TOP3A, RFLNB, PELP1, PITPNM3, FLCN, KIAA0753, TXNDC17, MED31, UBE2G1, ANKFY1, BORCS5, MED9, RASD1,
WDR17, WSCD1, TMEM178B, NUP88, TNFAIP8, SRP19, FAM106C, VEGFC, SLC25A35, ARHGEF15, RANGRF, MPRIP, RNF222, RPL26, ZNF287, ZNF624, PITPNA, LOC100128288, KRABD2, ZAN, ZZEF1, SPDYE4, XAF1, CCDC42, SCIMP,
ZFP3, ATPAF2, NLRP1, DRG2, MYO15A, TIMM22, ADAMTS17, NOS3, SMIM31, MIR1288, UBB, CENPV, ELAC2, MFSD6L, ETV6, MIR33B, SREBF1, SMCR5, DRC3, FBXO39, SLC5A10, PRSS1, MAP2K3, NDEL1, VAMP2,
MARCHF8, BORCS6, MIR4521, BACC1, BCL6B, MIR497, RNASEK, MIR195, SLC16A11, SLC16A13, ALOX12, LOC100506713, RNASEK-C17orf49, MIR497HG, CLEC10A, LOC100130950, ASGR2, PIGL, TMEM107, TRPV1, SNORD65, TRPV2, SNORD49B, SNORD49A, CNTROB,
ALOX12P2, SNHG29, MGC12916, MEIS3P1, SPECC1, CDRT15, PLSCR3, ACADVL, MIR324, ELP5, PHF23, DVL2, CTDNEP1, GABARAP, CLDN7, SLC2A4, ASGR1, TOM1L2, MIR3183, YBX2, AGA

Gene list: KG1
A immortal human bone marrow-derived cell line cell that has the characteristics: Human acute myeloid leukemia. The variant subline (RCB1928 KG-1a) CD3-,CD13+,CD14-,CD15+,CD19-,CD33+ (Cell Line Ontology, CLO_0051560)
